# mirtazapine

Organism: Homo sapiens
Source: DSigDB
Evidence: PubChem bioassay activity

Targets (3):
- CYP2C19 (cytochrome P450 family 2 subfamily C member 19): Potency 0.0501 uM
- CYP2C9 (cytochrome P450 family 2 subfamily C member 9): Potency 0.0501 uM
- CYP2D6 (cytochrome P450 family 2 subfamily D member 6 (gene/pseudogene)): Potency 0.5012 uM
